Gene set: 500 genes up-regulated by SARS-CoV-2 in A549-ACE2 cells from GSE154613 trifluoperazine
Species: Homo sapiens
Database: Enrichr library COVID-19 Related Gene Sets 2021
Study: GSE154613
Set type: gene sets from coronavirus studies: infection signatures, host interactors and screen hits
Resource: https://maayanlab.cloud/covid19/

Genes (471):
COL18A1, CDC42EP4, WDR18, SRRM2, RPL38, HSPB1, LRPAP1, DAZAP1, TNRC18, ISOC2, NACC1, GPC1, ZNF598, KRI1, CPNE7, DGKZ, ERICH1, GAA, STARD3, PPP1R12C, RPL23, DUSP23, RBCK1, UBE2S, PFKP,
ATN1, VSTM2L, LENG1, PTRH1, PIM3, ZMIZ1, FXYD5, FLII, NME2, COPE, SOX12, AP2A1, CD99, ZNF629, BAHCC1, SMARCC2, LMTK3, RAI1, MLLT1, HNRNPUL1, ASPSCR1, WNK2, SLC6A6, AKAP17A, PIP5K1C,
PIEZO1, NUBP1, NNMT, ZBTB7A, ZC3H3, MIDN, BCAR1, MFSD12, TIGD5, FKBP8, EEF1A2, RAB5C, KDELR1, FASTK, UBALD1, TBC1D22A, DDX27, PHRF1, BRD4, PRKD2, FARSA, HOXB7, EPN1, PPP1R18, EHBP1L1,
DLGAP4, SEMA4B, POR, BAG6, ZBTB17, ULK1, TCEAL3, CERCAM, COL4A2, RAB8A, TGFB1, ZNF777, CLCN7, BBC3, BCAM, UHRF1, FOXK1, ITGB4, AKT1S1, KIF1C, CDK2AP2, LRP5, ACTN4, RPL29, JUNB,
HSPA1A, TSC22D4, PPARD, OAZ1, PLEC, TTYH3, GATAD2A, SBNO2, EHD2, UBE2I, TMEM11, HSPBP1, DNMT1, ARAP1, DRAP1, PPP1R15A, ABCA7, IFITM2, FBL, NOC2L, CES2, ASPNAT, FTL, CHMP2A, TAF15,
G6PD, SNRPD1, RGS3, MED16, KCTD13, NCKAP5L, POLR2J, TPM2, PRCC, C1QTNF1, ZGPAT, RPS14, ARL6IP4, SUPT5H, CYTH2, GLYR1, ARHGEF18, PTMA, MEGF8, ZNF219, POLR2A, DDX54, EWSR1, COL16A1, LGALS3BP,
IGFBP4, SLC25A22, MED25, TMEM132A, SBF1, CBX6, CEP250, TALDO1, RPS8, IER3, ZNHIT1, PTPN23, PITPNM2, UQCR11, PRMT1, CTTN, CLPTM1, UBXN1, PDIA4, TCEAL4, TRIP10, GHDC, G0S2, CIZ1, DMWD,
TPGS1, RPLP1, TESK1, COL27A1, KLF16, LAMTOR2, PLEKHH3, ZNF213, MEIS3, NUMBL, PTMS, KSR1, MAP2K2, NDUFS7, PRPF31, SAMD1, SCAND1, CHTF18, AGRN, FBXL19, ZNF362, LRCH4, SLC38A10, MAP7D1, ARF1,
EEF2, NCOR2, CYBA, CIC, FBXW5, SLC16A13, REXO4, MZT2B, AP5Z1, CDC34, ID3, RHOBTB2, PRR12, ACIN1, WBP2, APBA2, MMP17, S100A3, FASN, ZNF428, SETD1A, MBD3, MAZ, CCDC124, CCDC137,
CCL2, ZNF205, NFIX, SLC16A3, NR2F6, MICALL2, SOCS3, ZNF358, COL6A2, MAP2K7, TRAPPC6A, CNFN, LENG8, METRNL, PPP6R1, ZNF775, CSK, MGRN1, MYO9B, MMP15, KDM6B, RNH1, RBM42, KIF26A, NDUFS8,
NUMA1, PCED1B, TPT1, SYCE1L, INF2, SDF4, PGD, ANKRD11, SNRPB, PCSK1N, ATXN2L, PEX14, PKD1, JUND, SSU72, SNAPC2, MEN1, SCRIB, EHMT2, MAFK, PRRT2, GIPC1, ZC3H18, ANKRD13B, HCFC1,
TCF25, TMA7, CTSD, PPP1R9B, LMNA, ARL8A, RRBP1, MC1R, TAOK2, UBE2L3, INTS1, CSTB, PRAF2, LAMA5, WDR81, PFN1, DVL1, ZNF444, PAK4, RAVER1, SRC, GIGYF1, ATP6V1F, SSR4, RPS15,
ZYX, MLF2, ZNF579, NFKBIB, RPL8, ERF, SLC25A6, GRIN2D, DBN1, RPLP2, RPL35, SMOX, ATAD3A, FOXK2, TNFRSF1A, TBCA, ZSWIM4, LSM6, SNRNP70, CHD3, FTH1, MXD4, SAFB2, HOOK2, MEPCE,
CCDC97, SLC4A2, SRRT, SLC33A2, PLOD3, CAPN1, PIN4, COL6A1, CYB5R3, TRAPPC5, CYP2S1, CEBPB, LMNB2, SF3B4, DDRGK1, KRT8, RAD23A, NDUFS6, FLYWCH2, TIMM44, BCL3, FKBP2, RABL6, ZBTB7B, CALR,
DOHH, PACS2, CA11, TUBB3, BCL9L, LDOC1, PRKCSH, RAB13, STK32C, GTF3C1, FSTL3, TOR4A, NR1H2, ZNF703, NDOR1, CNOT12, ECE1, PAF1, ATP6V0C, NOL3, FSCN1, RPS27, LRP10, PHLDB3, TUBB4B,
SSBP4, SAFB, SPHK2, SIX5, RPL28, TSPYL2, HAGHL, CENPB, ARFGAP1, RHOT2, BCL7C, BTBD2, GLI4, JOSD2, EIF3G, ENGASE, RNF44, GTF2F1, MEF2D, FBF1, COL5A1, SAMD11, PLD3, DNM1, MBD6,
BTBD19, PFDN6, TSR2, CLASRP, NPDC1, MICAL1, LRFN4, STK11, EDF1, IER2, PALM, MINK1, IMMP1L, EIF4G1, PPDPF, SPSB1, PLXNB2, ZFP36, DMPK, ZNF865, AGAP3, KRT81, FBRS, RAB11FIP3, ARMC5,
GRAMD1A, ZC3H4, SIPA1L3, LIMK1, MIEN1, VASN, SIRT6, RPL36, AKT1, ALKBH6, ALDH16A1, SAMD4B, HSF4, TRIM8, COL7A1, ALDH3B1, ARHGDIA, CHERP, ZFHX2, LDB1, DNM2, LUC7L2, TGM2, WIZ, ADRM1,
USF2, RPL12, NFIC, PELP1, JUP, YBX1, MNT, PDAP1, FAM50A, RUSC2, BSG, SF1, OSGIN1, RHPN1, DTX2, CORO1B, PLBD2, SEZ6L2, LSM7, RPL18, CSNK1G2
